# positive regulation of neutrophil apoptotic process

Organism: Rattus norvegicus
Source: Gene Ontology annotations
Aspect: biological process
Evidence codes: IEA electronic annotation; IMP mutant phenotype; ISO sequence orthology; ISS sequence or structural similarity

Any process that activates or increases the frequency, rate, or extent of neutrophil apoptotic process.

Genes annotated directly (6):
- Hcar2 (hydroxycarboxylic acid receptor 2): involved in, ISS; ISO
- Anxa1 (annexin A1): involved in, ISO
- Pik3cd (phosphatidylinositol-4,5-bisphosphate 3-kinase, catalytic subunit delta): involved in, IEA; ISO
- Pik3cb (phosphatidylinositol-4,5-bisphosphate 3-kinase, catalytic subunit beta): involved in, ISO
- Cd44 (CD44 molecule): involved in, IMP PMID:11044212
- Fcar (Fc alpha receptor): involved in, ISO

Identifier: GO:0033031
Synonyms: up regulation of neutrophil apoptosis; up-regulation of neutrophil apoptosis; upregulation of neutrophil apoptosis
Parent terms: is a positive regulation of immune system process; is a regulation of neutrophil apoptotic process; is a positive regulation of myeloid cell apoptotic process; is a positive regulation of leukocyte apoptotic process
Regulates: positively regulates neutrophil apoptotic process
